Transcription factor: ZNF175 (zinc finger protein 175)
Species: Homo sapiens
Database: ChEA3 tissue library, circulatory
Content: genes co-expressed with the factor in samples of this tissue

Co-expressed genes (299):
PDCD1LG2, POLR3A, SH3RF1, DCBLD2, PDPK1, RGS4, CCIN, E2F7, PCYT1A, CCND1, ZIK1, MAP2K1, RGMB, WSB2, NAV2, SPRED3, SACK1G, GOSR2, SERPINB8, GNPNAT1, SPOCD1, ITGA2, UTP25, MARS2, OCRL,
RP11-453E17.3, ZNF804A, WDR1, FGF5, DESI1, UAP1, ATOSB, INSYN2B, INA, FOSL1, SSR3, RP11-8H2.1, ULBP2, C10orf88, SLC36A1, TSLIG3A, CKAP4, ATP6V1D, NOL6, ZNF185, SERPINE1, NCS1, MICAL2, POLR3D, MGAT2,
MTRF1L, GRB14, TNFRSF12A, SPATS2, SLC20A1, ADIPOR1, NIPAL1, CEP170, ODC1, BNC1, MARCHF4, MCFD2, PITRM1, MEAK7, ARF4, FCRLB, OR6M1, YKT6, RMDN3, EXT1, KLRG2, ZDHHC5, ARSK, KIFBP, SLC35C1,
ARSJ, ERGIC1, SMURF1, LRRC59, FRMD4A, MTPN, SLC25A20, NCEH1, EMC1, ETV5, TSGA10IP, ARHGAP22, FAM86DP, PEA15, TEX2, TRPV2, EPG5, BMP2, MYADM, FAM216A, BMAL2, TMEM171, YIPF5, DDAH1, ITGB1,
ZNF560, DRP2, SEC23B, GLIPR1, CDC42EP2, CAPN2, SMTN, RPSAP52, PTPN9, BCL2L13, TMEM200A, DHDDS, SELENOT, BLZF1, IKBIP, MINDY3, SLC9B2, ARCN1, LINC02693, GBF1, RAB3B, UBQLN1, ADAM21, TRIM61, PPP1R18,
PERP, CDCP1, RP11-73M18.2, RTN4, PLAA, VPS37A, GUCY2F, STX1A, FRMD6, TMEM87B, HS6ST3, HMGA2, SMAD3, TMEM9B, CORO1C, NECAP1, SPOCK1, KIAA1549L, CRYBA2, SPHK1, ENTPD7, PLAT, CDH6, SCFD2, ADAM19,
ASB1, ELOA, PLEKHB2, SMURF2, NAV1, OR7E12P, TPM4, ALOXE3, CDH2, RRS1, KRT79, QDPR, SEC23IP, TAF13, IL11, PGM3, WDR44, PSMD2, ANKRD52, PLA2G4A, LOX, SEC24D, EFL1, NIPSNAP3A, TXNDC11,
KCTD5, SRXN1, UBFD1, NT5E, POP1, SLC7A1, CAP1, OGFOD1, ZDHHC9, MTMR2, GPR150, VN1R110P, CHST3, NMNAT2, WDR88, KDELR3, MMP14, ANTXR2, ZBED4, GPR4, SEC24A, NDUFAF1, RAB3A, C11orf24, DEGS1,
IPPK, RP11-564P9.1, NOMO1, NRIP3, MACIR, SH3BP5L, KLHL29, DKK1, ZNF697, RAB11FIP5, RGS7, MAFK, INHBA, LRP12, C2CD2L, RRAS2, MTF1, FOXD1, KLHL21, HAS2, PAPSS2, TBX3, SYNJ2, KCNQ5, DPP9,
ENC1, GNG12, FOXL1, KRTAP5-11, FUBP3, SP140L, THNSL1, M1AP, GTPBP4, LYPD1, MLLT11, SEMA7A, UBE3C, TLN1, HK1, RP11-466G12.2, ECI2, SLC25A43, PLOD2, RP11-730A19.9, NTM, ALG2, TRAF3, MBTPS2, ADK,
DDX10, ANXA5, ENTPD5, AFAP1, CEP104, NLRP10, CNIH3, FAM120B, SPATS2L, TAGLN3, GOLT1B, CGB7, CEP170B, IMPA1, DIAPH3, RP11-564C24.1, NXF3, PTPRK, ABL1, NOMO2, RSU1, GDI1, MMP1, ZG16B, SLC25A15,
KRT10-AS1, OR6M2P, ACTR3, AMMECR1L, KCNU1, TRIM6, GSPT1, C2orf66, PLOD3, FARSA, PAQR9, NPTN, MYO9B, GARIN1B, SULT4A1, TRIM32, NAP1L3, SMAGP, EXT2, MORF4L2, POGLUT2, ERLIN2, ARL14, SEC14L2
